Organism: Bos taurus
Source: Gene Ontology annotations
Aspect: biological process
Evidence codes: IEA electronic annotation

Genes annotated directly (2):
- URAD (ureidoimidazoline (2-oxo-4-hydroxy-4-carboxy-5-) decarboxylase): involved in, IEA
- NT5C1A (5'-nucleotidase, cytosolic IA): involved in, IEA

Further genes annotated to more specific terms (1):
ALLC

GO term: allantoin metabolic process
The chemical reactions and pathways involving allantoin, (2,5-dioxo-4-imidazolidinyl)urea, an intermediate or end product of purine catabolism.
Identifier: GO:0000255
Synonyms: allantoin metabolism
Parent terms: is a metabolic process
Child terms with annotated genes: allantoin catabolic process (1)
